# dendriole

Organism: Canis lupus familiaris
Source: Gene Ontology annotations
Aspect: cellular component
Evidence codes: IEA electronic annotation

Small dendrites that makes up a brush structure found as the terminal specialization of a dendrite of a unipolar brush cell (UBC).

Genes annotated directly (1):
- CALB2 (calbindin 2): located in, IEA

Identifier: GO:0044293
Parent terms: is a dendrite terminus
